# regulation of myeloid cell differentiation

Organism: Homo sapiens
Source: miEAA, miRPathDB GO Biological process mature

microRNAs (62):
hsa-miR-101-3p, hsa-miR-106a-5p, hsa-miR-106b-5p, hsa-miR-107, hsa-miR-1179, hsa-miR-1181, hsa-miR-125a-5p, hsa-miR-125b-5p, hsa-miR-126-3p, hsa-miR-135a-5p, hsa-miR-135b-5p, hsa-miR-145-5p, hsa-miR-146a-5p, hsa-miR-148a-3p, hsa-miR-152-3p, hsa-miR-155-5p, hsa-miR-17-5p, hsa-miR-181a-5p, hsa-miR-181b-5p, hsa-miR-182-5p, hsa-miR-18a-5p, hsa-miR-196b-5p, hsa-miR-199a-5p, hsa-miR-19a-3p, hsa-miR-200a-3p,
hsa-miR-200c-3p, hsa-miR-205-5p, hsa-miR-20a-5p, hsa-miR-21-5p, hsa-miR-210-3p, hsa-miR-212-3p, hsa-miR-214-3p, hsa-miR-218-5p, hsa-miR-221-3p, hsa-miR-223-3p, hsa-miR-23a-3p, hsa-miR-23b-3p, hsa-miR-27a-3p, hsa-miR-29a-3p, hsa-miR-29b-1-5p, hsa-miR-29b-3p, hsa-miR-30a-3p, hsa-miR-34a-5p, hsa-miR-34b-5p, hsa-miR-378a-3p, hsa-miR-424-5p, hsa-miR-429, hsa-miR-4328, hsa-miR-449a, hsa-miR-4762-5p,
hsa-miR-494-3p, hsa-miR-497-5p, hsa-miR-574-3p, hsa-miR-624-3p, hsa-miR-628-3p, hsa-miR-675-5p, hsa-miR-6782-3p, hsa-miR-744-5p, hsa-miR-9-5p, hsa-miR-92a-1-5p, hsa-miR-93-5p, hsa-miR-96-5p
